GO term: mitochondria-nucleus signaling pathway
Species: Aspergillus nidulans FGSC A4
Database: Gene Ontology annotations
Description: The series of molecular signals that forms a pathway of communication from the mitochondria to the nucleus and initiates cellular changes in response to changes in mitochondrial function.
Identifier: GO:0031930
Synonyms: mitochondria-nucleus signal transduction; mitochondrial signaling pathway; mitochondrial signalling pathway; retrograde response
Parent terms: is a intracellular signal transduction
Aspect: biological process
Evidence codes: IBA biological aspect of ancestor; IEA electronic annotation

Genes annotated directly (2):
- ANIA_01335 (WD40 repeat domain-containing protein): involved in, IEA
- ANIA_01902 (uncharacterized protein): involved in, IBA
